nitrate metabolic process (GO:0042126)
Homo sapiens, miEAA, GO Annotations indirect mature

microRNAs (26):
hsa-miR-100-5p hsa-miR-1236-3p hsa-miR-140-3p hsa-miR-155-5p hsa-miR-26b-5p hsa-miR-3187-3p hsa-miR-34b-3p hsa-miR-4279 hsa-miR-4428 hsa-miR-4434 hsa-miR-4516 hsa-miR-4659a-3p hsa-miR-4659b-3p hsa-miR-4668-5p hsa-miR-4691-5p hsa-miR-4793-5p hsa-miR-5003-3p hsa-miR-513b-3p hsa-miR-5196-3p hsa-miR-5703 hsa-miR-627-3p hsa-miR-6792-3p hsa-miR-6875-3p hsa-miR-6881-3p hsa-miR-877-3p
hsa-miR-942-5p
